GO term: axolemma
Species: Sus scrofa
Database: Gene Ontology annotations
Description: The portion of the plasma membrane surrounding an axon; it is a specialized trilaminar random mosaic of protein molecules floating within a fluid matrix of highly mobile phospholipid molecules, 7-8 nm in thickness.
Identifier: GO:0030673
Synonyms: axonal membrane
Parent terms: is a neuron projection membrane; part of main axon
Aspect: cellular component
Evidence codes: IEA electronic annotation

Genes annotated directly: located in, IEA (4):
CHRNA7 KCNC1 ROBO2 SPTBN1
